Organism: Homo sapiens
Source: Harmonizome dataset PFOCR Pathway Figure Associations 2024
Set type: pathway
Association: protein-pathway associations extracted from figures in published literature
Measurement: association by literature curation

Genes (12):
BAD, BCR, CD19, CD37, EIF4E, MDM2, MEI1, PTEN, RAC1, RBL2, RHEB, TSC2

Gene set: PMC10975841__F4
Dietary Factors on DNA Methylation Levels of TNF-Alpha Gene and Proteome Profiles in Obese Men (Pathway Figure Optical Character Recognition, )
Study: PMC10975841
Link: https://pfocr.wikipathways.org/figures/PMC10975841__F4.html
